# VA8

Organism: Caenorhabditis elegans
Source: Alliance of Genome Resources curated wild-type expression

Ventral cord motor neuron, innervates ventral body muscles

Genes expressed here (36):
- ace-2 (Carboxylic ester hydrolase): (Nematoda Life Stage, in situ reporter) PMID:26705699
- acr-2 (Acetylcholine receptor subunit beta-type acr-2): (Nematoda Life Stage, in situ reporter) PMID:33378642
- bnc-1 (Basonuclin zinc finger protein homolog): (adult Ce, expression assay) PMID:28677525; (larva Ce, expression assay) PMID:28677525
- ceh-100 (Homeobox domain-containing protein): (L4 larva Ce, expression assay) PMID:32814896
- ceh-13 (Homeobox protein ceh-13): (L4 larva Ce, in situ reporter) PMID:32814896
- ceh-18 (Homeobox protein ceh-18;POU domain protein): (L4 larva Ce, in situ reporter) PMID:32814896
- ceh-20 (Homeobox protein ceh-20): (L4 larva Ce, expression assay) PMID:32814896
- ceh-21 (Homeobox protein ceh-21): (L4 larva Ce, in situ reporter) PMID:32814896
- ceh-30 (Homeobox protein ceh-30): (L4 larva Ce, in situ reporter) PMID:32814896
- ceh-38 (Homeobox protein ceh-38;One cut domain family member): (L4 larva Ce, in situ reporter) PMID:32814896
- ceh-39 (Homeobox protein ceh-39): (L4 larva Ce, in situ reporter) PMID:32814896
- ceh-41 (Homeobox domain-containing protein): (L4 larva Ce, in situ reporter) PMID:32814896
- ceh-44 (Homeobox protein cut-like ceh-44): (L4 larva Ce, expression assay) PMID:32814896
- ceh-48 (One cut domain family member): (L4 larva Ce, in situ reporter) PMID:32814896
- ceh-58 (Homeobox domain-containing protein): (L4 larva Ce, expression assay) PMID:32814896
- ceh-74 (Homeobox domain-containing protein): (L4 larva Ce, in situ reporter) PMID:32814896
- ceh-82 (Homeobox domain-containing protein): (L4 larva Ce, in situ reporter) PMID:32814896
- ceh-88 (Homeobox domain-containing protein): (L4 larva Ce, in situ reporter) PMID:32814896
- ceh-89 (Homeodomain-only protein): (L4 larva Ce, expression assay) PMID:32814896
- cfi-1 (AT-rich interactive domain-containing protein cfi-1): (larva Ce, in situ reporter) PMID:28677525; (adult Ce, in situ reporter) PMID:28677525
- cho-1 (High-affinity choline transporter 1): (Nematoda Life Stage, in situ reporter) PMID:26705699
- dbl-1 (Protein dbl-1): (Nematoda Life Stage, in situ reporter) PMID:9847238
- del-1 (Amiloride-sensitive sodium channel subunit alpha;Degenerin del-1): (L2 larva Ce, in situ reporter) PMID:28677525; (adult Ce, in situ reporter) PMID:28677525; 2 more
- exc-7 (RRM domain-containing protein): (newly molted young adult hermaphrodite Ce, expression assay) PMID:32550450
- lin-39 (Homeobox protein lin-39): (L4 larva Ce, in situ reporter) PMID:32814896; (Nematoda Life Stage, in situ reporter) PMID:35226663; 1 more
- lin-41 (Protein lin-41): (Nematoda Life Stage, expression assay) PMID:35622497
- mab-5 (Homeobox protein mab-5): (L4 larva Ce, in situ reporter) PMID:32814896; (Nematoda Life Stage, in situ reporter) PMID:35226663
- mec-3 (Mechanosensory protein 3): (L4 larva Ce, in situ reporter) PMID:32814896
- nsy-7 (Transcription factor nsy-7): (L4 larva Ce, in situ reporter) PMID:32814896
- pag-3 (Zinc finger protein GFI1 homolog pag-3): (Nematoda Life Stage, immunohistochemistry) PMID:11923211; (Nematoda Life Stage, in situ reporter) PMID:9169852
- unc-17 (Vesicular acetylcholine transporter unc-17): (Nematoda Life Stage, in situ reporter) PMID:26705699
- unc-3 (Transcription factor unc-3): (Nematoda Life Stage, expression assay) PMID:31902393
- unc-4 (Homeobox protein unc-4): (L4 larva Ce, expression assay) PMID:32814896
- unc-6 (Netrin unc-6): (Nematoda Life Stage, in situ reporter) PMID:8562088
- unc-62 (Homeobox protein unc-62): (L4 larva Ce, in situ reporter) PMID:32814896
- zfh-2 (Zinc Finger and Homeobox;Zinc finger homeobox protein 4;Zinc finger protein): (L4 larva Ce, expression assay) PMID:32814896

Identifier: WBbt:0004653
Parent terms: is a ventral cord neuron; is a VA neuron
